# sec22b

Organism: Homo sapiens
Source: Harmonizome dataset GeneRIF Biological Term Annotations
Set type: biological term
Association: gene-biological term associations from literature-supported statements describing functions of genes
Measurement: association by literature curation

SEC22 vesicle trafficking protein homolog B (S. cerevisiae) (gene/pseudogene). The protein encoded by this gene is a member of the SEC22 family of vesicle trafficking proteins. It seems to complex with SNARE and it is thought to play a role in the ER-Golgi protein trafficking. This protein has strong similarity to Mus musculus and Cricetulus griseus proteins.[provided by RefSeq, Sep 2009] (NCBI Entrez Gene Database, 9554)

Genes (2):
SEC22B, STX1A
